cellular response to dopamine
Caenorhabditis elegans, Gene Ontology annotations

Any process that results in a change in state or activity of a cell (in terms of movement, secretion, enzyme production, gene expression, etc.) as a result of a dopamine stimulus.

Identifier: GO:1903351
Parent terms: is a cellular response to catecholamine stimulus; is a response to dopamine
Child terms with annotated genes: serotonin receptor signaling pathway (11); G protein-coupled dopamine receptor signaling pathway (14)
Aspect: biological process
Evidence codes: IMP mutant phenotype

Genes annotated directly (1):
- unc-7 (Innexin;Innexin unc-7): involved in, IMP PMID:26156999

Further genes annotated to more specific terms (22):
gpa-11, dop-3, ser-5, dgk-1, crh-1, gpb-2, egl-10, unc-36, gpa-17, gsa-1, hsf-1, hlh-34, egl-8, goa-1, mod-1, dop-2, dop-6, aak-2, dop-4, ser-2, dop-1, eat-16
